Organism: Homo sapiens
Source: miEAA, GO Annotations indirect mature

microRNAs (39):
- hsa-miR-4781-3p
- hsa-miR-4292
- hsa-miR-6788-5p
- hsa-miR-4701-5p
- hsa-miR-98-5p
- hsa-miR-4524b-3p
- hsa-miR-1182
- hsa-miR-6791-5p
- hsa-miR-6501-5p
- hsa-miR-30c-1-3p
- hsa-miR-6731-5p
- hsa-miR-615-3p
- hsa-miR-4794
- hsa-miR-6848-3p
- hsa-miR-590-3p
- hsa-miR-744-3p
- hsa-miR-6765-3p
- hsa-miR-8085
- hsa-miR-4423-5p
- hsa-miR-3663-5p
- hsa-miR-4735-5p
- hsa-miR-514b-5p
- hsa-miR-1291
- hsa-miR-6873-5p
- hsa-miR-6878-5p
- hsa-miR-132-3p
- hsa-miR-1304-3p
- hsa-miR-1303
- hsa-miR-4524a-3p
- hsa-miR-6843-3p
- hsa-miR-1228-3p
- hsa-miR-4775
- hsa-miR-664a-5p
- hsa-miR-6131
- hsa-miR-30c-2-3p
- hsa-miR-3149
- hsa-miR-6775-3p
- hsa-miR-3192-5p
- hsa-miR-10a-5p

microRNA set: behavioral response to nicotine (GO:0035095)
